GO term: negative regulation of phospholipid transport
Species: Homo sapiens
Database: Gene Ontology annotations
Description: Any process that stops, prevents or reduces the frequency, rate or extent of phospholipid transport.
Identifier: GO:2001139
Parent terms: is a negative regulation of lipid transport; is a regulation of phospholipid transport
Regulates: negatively regulates phospholipid transport
Child terms with annotated genes: negative regulation of phospholipid efflux (1)
Aspect: biological process
Evidence codes: IMP mutant phenotype

Genes annotated directly (1):
- RPL36 (ribosomal protein L36): involved in, IMP PMID:33479206

Further genes annotated to more specific terms (1):
APOE
